# lorazepam

Organism: Homo sapiens
Source: DSigDB
Evidence: approved drug, PubChem bioassay activity

Targets (16):
- GABRA2 (gamma-aminobutyric acid type A receptor subunit alpha2)
- GABRG1 (gamma-aminobutyric acid type A receptor subunit gamma1)
- GABRP (gamma-aminobutyric acid type A receptor subunit pi)
- GABRQ (gamma-aminobutyric acid type A receptor subunit theta)
- GABRB2 (gamma-aminobutyric acid type A receptor subunit beta2)
- GABRE (gamma-aminobutyric acid type A receptor subunit epsilon)
- GABRA1 (gamma-aminobutyric acid type A receptor subunit alpha1)
- GABRG2 (gamma-aminobutyric acid type A receptor subunit gamma2)
- GABRD (gamma-aminobutyric acid type A receptor subunit delta)
- GABRA6 (gamma-aminobutyric acid type A receptor subunit alpha6)
- GABRB1 (gamma-aminobutyric acid type A receptor subunit beta1)
- GABRB3 (gamma-aminobutyric acid type A receptor subunit beta3)
- GABRA3 (gamma-aminobutyric acid type A receptor subunit alpha3)
- GABRG3 (gamma-aminobutyric acid type A receptor subunit gamma3)
- GABRA4 (gamma-aminobutyric acid type A receptor subunit alpha4)
- GABRA5 (gamma-aminobutyric acid type A receptor subunit alpha5)
